Organism: Homo sapiens
Source: Rat Genome Database Pathway Ontology annotations
Evidence codes: EXP inferred from experiment

Genes annotated directly: EXP from SMPDB (34):
SCNN1G SLC7A7 SLC12A6 SLC22A6 ATP1B2 AQP2 ATP1A4 SLC7A8 SLC1A1 ATP1B3 SLC3A1 SLC7A6 ATP1B1 SCNN1D ATP1A1 SLC38A4 SLC7A9 FXYD2 NR3C2 AQP1 SLC12A1 CLCNKA SCNN1B SLC3A2 SLC12A3
SLC6A20 SCNN1A ATP1A2 SLC22A2 SLC14A2 SLC7A5 AQP3 ATP1A3 ATP1B4

Pathway: Hartnup disease pathway
An autosomal recessive disorder caused by alterations in the transport of neutral amino acids in the intestine and proximal renal tubules. The condition is associated with psychosis and mental retardation.
Identifier: PW:0001977
Parent terms: is a kidney disease pathway; is a inborn error of brain metabolic pathway; is a inborn error amino acid transport disorder pathway
